# GO0032308 positive regulation of prostaglandin secretion

Organism: Mus musculus
Source: miEAA, miRWalk GO mature

microRNAs (4):
- mmu-miR-122-5p
- mmu-miR-136-5p
- mmu-miR-149-5p
- mmu-miR-26a-5p
